Disease: HEMOCHROMATOSIS, TYPE 1
Species: Homo sapiens
Database: DisGeNET, all sources
UMLS: C3469186
Class: Disease or Syndrome

Score 0.3 or more (3):
HFE HJV BMP2

Score 0.1 to 0.3 (6):
HAMP, TF, HLA-A, TFR2, TFRC, SLC40A1

Score below 0.1, mostly text-mined (74):
- HLA-H (major histocompatibility complex, class I, H (pseudogene))
- TMPRSS6 (transmembrane serine protease 6)
- BMP6 (bone morphogenetic protein 6)
- SLC11A2 (solute carrier family 11 member 2)
- TNF (tumor necrosis factor)
- APOE (apolipoprotein E)
- CP (ceruloplasmin)
- CYBRD1 (cytochrome b reductase 1)
- B2M (beta-2-microglobulin)
- COX8A (cytochrome c oxidase subunit 8A)
- EPO (erythropoietin)
- FTL (ferritin light chain)
- GSTP1 (glutathione S-transferase pi 1)
- HLA-B (major histocompatibility complex, class I, B)
- HLA-F (major histocompatibility complex, class I, F)
- UBE2D1 (ubiquitin conjugating enzyme E2 D1)
- GNPAT (glyceronephosphate O-acyltransferase)
- SUCNR1 (succinate receptor 1)
- NAT2 (N-acetyltransferase 2)
- AGTR1 (angiotensin II receptor type 1)
- ALAD (aminolevulinate dehydratase)
- ALB (albumin)
- ALDH2 (aldehyde dehydrogenase 2 family member)
- BMAL1 (basic helix-loop-helix ARNT like 1)
- ATP7B (ATPase copper transporting beta)
- CALR (calreticulin)
- CFTR (CF transmembrane conductance regulator)
- CTNNB1 (catenin beta 1)
- CYLD (CYLD lysine 63 deubiquitinase)
- F5 (coagulation factor V)
- FOXC2 (forkhead box C2)
- FXN (frataxin)
- GAST (gastrin)
- FUT2 (fucosyltransferase 2 (H blood group))
- GABPA (GA binding protein transcription factor subunit alpha)
- GAPDH (glyceraldehyde-3-phosphate dehydrogenase)
- GC (GC vitamin D binding protein)
- GNRH1 (gonadotropin releasing hormone 1)
- HP (haptoglobin)
- IGFALS (insulin like growth factor binding protein acid labile subunit)
- IGHG3 (immunoglobulin heavy constant gamma 3 (G3m marker))
- IL6 (interleukin 6)
- SMAD1 (SMAD family member 1)
- SMAD7 (SMAD family member 7)
- MDM2 (MDM2 proto-oncogene)
- MMP1 (matrix metallopeptidase 1)
- NFE2L2 (NFE2 like bZIP transcription factor 2)
- NMBR (neuromedin B receptor)
- PGF (placental growth factor)
- SERPINA1 (serpin family A member 1)
- UBL3 (ubiquitin like 3)
- SOD1 (superoxide dismutase 1)
- PPP1R11 (protein phosphatase 1 regulatory inhibitor subunit 11)
- TLR4 (toll like receptor 4)
- TP53 (tumor protein p53)
- UROD (uroporphyrinogen decarboxylase)
- ZKSCAN8 (zinc finger with KRAB and SCAN domains 8)
- PCSK7 (proprotein convertase subtilisin/kexin type 7)
- ADIPOQ (adiponectin, C1Q and collagen domain containing)
- FADS2 (fatty acid desaturase 2)
- PIEZO1 (piezo type mechanosensitive ion channel component 1 (Er blood group))
- HEPH (hephaestin)
- TRIM31 (tripartite motif containing 31)
- NUP42 (nucleoporin 42)
- HPGDS (hematopoietic prostaglandin D synthase)
- BCO1 (beta-carotene oxygenase 1)
- EAF2 (ELL associated factor 2)
- TNMD (tenomodulin)
- SLC46A1 (solute carrier family 46 member 1)
- BTBD9 (BTB domain containing 9)
- GAB3 (GRB2 associated binding protein 3)
- MCIDAS (multiciliate differentiation and DNA synthesis associated cell cycle protein)
- LINC01194 (long independently transcribed non-coding RNA 1194)
- MFT2 (Trichoepithelioma, multiple familial, 2)
